Organism: Rattus norvegicus
Source: Gene Ontology annotations
Aspect: biological process
Evidence codes: IBA biological aspect of ancestor; IEA electronic annotation; ISO sequence orthology; ISS sequence or structural similarity

Genes annotated directly (10):
- Dnmt3l (DNA methyltransferase 3 like): acts upstream of or within, ISO
- Dppa3 (developmental pluripotency-associated 3): involved in, ISS; IBA; ISO
- Dppa3l2 (developmental pluripotency associated 3 like 2): involved in, ISO
- Dppa3l4 (developmental pluripotency associated 3 like 4): involved in, ISO
- Kdm1b (lysine demethylase 1B): acts upstream of or within, ISO
- LOC120096627 (developmental pluripotency-associated protein 3-like): involved in, IBA; ISO
- LOC120096971 (developmental pluripotency-associated protein 3-like): involved in, IBA; ISO
- LOC134486429 (developmental pluripotency-associated protein 3): involved in, ISS; IBA; ISO
- Zfp445 (zinc finger protein 445): involved in, IBA; IEA; ISO
- Zfp57 (zinc finger protein 57): involved in, ISO

GO term: epigenetic programing of female pronucleus
The global programming of epigenetic modifications in the female pronucleus of the newly fertilized zygote. The maternal genome is protected from global DNA demethylation before the first division of the zygote, and instead undergoes passive, replication-dependent demethylation during early embryogenesis, arising from inhibition of the DNA maintenance methyltransferase Dnmt1.
Identifier: GO:0044726
Parent terms: is a epigenetic programming in the zygotic pronuclei
